Platymeris rhadamanthus: curated Gene Ontology annotations
Source: UniProt-GOA
Evidence codes: EXP inferred from experiment

extracellular region (cellular component, GO:0005576)
- A0A6B9KZ02 (Venom protein family 16 protein 1): located in, EXP PMID:31752210
- A0A6B9KZ90 (Venom redulysin 1): located in, EXP PMID:31752210
- A0A6B9L664 (Venom protein family 1 protein 1): located in, EXP PMID:31752210
- A0A6B9L900 (Venom redulysin 2): located in, EXP PMID:31752210
- A0A6B9L6A5 (Venom hemolysin-like protein 1): located in, EXP PMID:31752210
- A0A6B9KZA1 (U-reduvitoxin-Pr7a): located in, EXP PMID:31752210
- A0A6B9L4T1 (Venom protein family 1 protein 2): located in, EXP PMID:31752210
- A0A6B9L3M7 (U-reduvitoxin-Pr12a): located in, EXP PMID:31752210
- A0A6B9L3U7 (U-reduvitoxin-Pr2a): located in, EXP PMID:31752210
- A0A6B9KZ40 (Actin depolymerising venom protein gelsolin 1): located in, EXP PMID:31752210
- A0A6B9L1A2 (Venom family 8-like peptide Pr8a): located in, EXP PMID:31752210
- A0A6B9L8Y4 (U-reduvitoxin-Pr9a): located in, EXP PMID:31752210
- A0A6B9KZ83 (U-reduvitoxin-Pr1a): located in, EXP PMID:31752210
- A0A6B9KZ89 (U-reduvitoxin-Pr10a): located in, EXP PMID:31752210
- A0A6B9L8T7 (Cystatin Pr17a): located in, EXP PMID:31752210
- A0A6B9KZ59 (U-reduvitoxin-Pr21): located in, EXP PMID:31752210
- A0A6B9KZ79 (U-reduvitoxin-Pr11a): located in, EXP PMID:31752210
- A0A6B9L1H0 (U-reduvitoxin-Pr4a): located in, EXP PMID:31752210
- A0A6B9L6D3 (U-reduvitoxin-Pr5a): located in, EXP PMID:31752210
- A0A6B9L3R4 (Venom CUB domain-containing protein 1): located in, EXP PMID:31752210
- A0A6B9KZ30 (Venom CUB domain-containing protein 2): located in, EXP PMID:31752210
